Organism: Homo sapiens
Source: Enrichr library Cancer Cell Line Encyclopedia
Set type: genes highly expressed in a cancer cell line relative to other lines
Resource: https://portals.broadinstitute.org/ccle/home

Genes (157):
ACP5 ADCY1 ADHFE1 ALAS1 ALLC AP5Z1 APOD APOLD1 ARHGEF11 ASB4 ASPA ATP10B BAIAP2L2 BBS5 BCO2 BEST1 BIN3 BIN3-IT1 BIRC7 C10orf90 C3AR1 CA14 CADPS CAPN3 CCL18
CCL8 CDK2 CEACAM1 CLN8 CNDP1 CPN1 CST2 CTLA4 CTSK CYP27A1 DAAM2 DCT DIPK1C DNASE2B EDNRB EGR3 EMILIN2 ENTHD1 EWSAT1 FAM124A FAM167B FARP2 FCGR2B GABBR2 GAS7
GATA4 GPAT4 GPR143 H1-9P HSD3B2 HSPB2 IDI2-AS1 IGSF11 IGSF3 IGSF8 ITGA7 ITGA9 ITPKB KCNIP2 KIF17 KIF6 KREMEN1 KRTAP7-1 LAMA1 LDHC LGALS12 LINC00473 LINC00479 LINC00589 LOC100130357
LOC100505592 LOC100506459 LOC284661 LOC285000 LOC285401 LOC340037 LOC386597 LOC645591 LRGUK MAGEC1 MAGEC2 MAPK4 MEGF10 MERTK MGC16025 MITF MLANA MLIP MMP8 MORC1 MRO NAT8 NCKAP5L NOX5 NPL
NR4A3 NT5DC3 OCA2 PASD1 PAX3 PCDHGB7 PDE4B PDK4 PI15 PKLR PKNOX2 PLA1A PLP1 PMEL PMFBP1 PPY PRDM7 PSEN2 RADIL RNASE1 ROPN1 S100B SGCD SHC4 SLC18A1
SLC26A4 SLC38A7 SLC45A2 SLITRK2 SMPD2 SOX10 SPART-AS1 SPATS1 ST8SIA1 STARD5 TBC1D16 TBC1D7 TCN1 TEKT5 TESK2 TEX41 TRIM51 TRIM63 TSPAN10 TTYH2 TUBB4A TYR TYRP1 UBAP1L VPS18
WFDC1 XYLB ZC2HC1C ZFYVE16 ZNF280A ZNF536 ZNF697

Gene list: K029AX SKIN
